Organism: Caenorhabditis elegans
Source: WormEnrichr library GO Biological Process GeneRIF Predicted zscore
Set type: genes predicted for the term from their co-expression with genes already linked to it

Genes (200):
abi-1, acs-13, apx-1, ari-1.4, B0432.8, C01F1.6, C06A1.4, C08F8.3, C14B1.7, C27C12.3, C27D9.1, C50B6.3, C50E3.5, cbd-1, cdc-25.1, cdc-48.1, cec-10, ced-3, cey-2, cey-3, cgh-1, chl-1, chs-1, cpar-1, cpb-3,
cpg-1, cpg-2, cpg-3, cyb-2.1, cye-1, cyp-31A2, D1044.6, daf-18, deps-1, dgtr-1, dna-2, egg-1, egg-2, egg-3, egg-5, egg-6, ekl-7, elli-1, ent-5, F02E8.4, F19B10.5, F23D12.2, F26G1.1, F31F6.1, F31F6.2,
F31F6.3, F43D2.2, F54E12.2, F55A11.7, F56C9.3, F56C9.6, gfat-1, gfat-2, gla-3, gld-1, gld-3, gld-4, gldi-5, glh-2, gln-5, glp-1, gls-1, gpd-1, gpd-4, gsox-1, gyg-2, H04D03.2, hcp-1, hmg-12, hmg-20,
hop-1, hpo-40, hrde-1, hxk-1, icp-1, ifet-1, ima-1, ima-2, inx-22, K09E3.7, K12D12.5, kca-1, kin-4, klp-15, klp-16, klp-18, klp-19, let-99, lotr-1, maph-1.2, maph-1.3, marc-3, meg-1, meg-2, meg-4,
memi-1, memi-2, memi-3, mex-1, mex-5, mex-6, mina-1, mip-1, mip-2, mre-11, mrp-4, mrp-7, nasp-2, nefr-1, neg-1, nemp-1, nos-1, npp-7, npp-9, nse-1, ntl-2.2, num-1, oma-2, oops-1, orc-1,
par-3, perm-1, pgap-1, picc-1, pid-5, plk-1, plk-2, plk-3, pold-1, ptr-2, puf-10, puf-11, puf-3, puf-5, puf-6, puf-7, puf-8, pup-2, R04D3.3, R07B7.2, rad-54.L, rcor-1, rde-3, rga-3, rme-2,
rmh-1, rnp-8, rskn-1, samp-1, sep-1, set-14, set-9, snpc-1.2, spn-4, sqv-5, such-1, sumv-1, sun-1, sup-17, syp-4, syp-5, T01C3.3, T05F1.2, T07C4.3, T11G6.5, T12C9.7, T13F2.6, T22D1.5, T24D1.3, tdc-1,
tpxl-1, trcs-1, trcs-2, ufd-3, unc-71, usip-1, W03C9.2, W06B4.1, wago-1, wago-4, wdr-20, wdr-5.3, wee-1.3, xnd-1, Y43E12A.3, Y53F4B.9, Y56A3A.16, Y57A10A.31, Y65A5A.2, zhp-4, zif-1, zipt-7.1, ZK616.5, zwl-1, zyg-11

Set: positive regulation of meiotic cell cycle (GO:0051446)
